Bmy-7378
Homo sapiens, DSigDB

Evidence: PubChem bioassay activity

Targets (2):
- HTR1A (5-hydroxytryptamine receptor 1A)
- CYP1A2 (cytochrome P450 family 1 subfamily A member 2)
